Organism: Gallus gallus
Source: Gene Ontology annotations
Aspect: biological process
Evidence codes: IEA electronic annotation

Genes annotated directly (1):
- ATOH1 (atonal homolog 1 (Drosophila)): involved in, IEA

GO term: positive regulation of inner ear receptor cell differentiation
Any process that activates or increases the frequency, rate or extent of inner ear receptor cell differentiation.
Identifier: GO:2000982
Synonyms: positive regulation of inner ear hair cell differentiation
Parent terms: is a positive regulation of mechanoreceptor differentiation; is a regulation of inner ear receptor cell differentiation
Regulates: positively regulates inner ear receptor cell differentiation
